Organism: Homo sapiens
Source: CellMarker 2.0
Tissue: Undefined
Condition: Bladder Cancer

Marker genes (5):
- CD44 (CD44 molecule (IN blood group)): company (PMID )
- Aldehyde Dehydrogenase 1-A1: company (PMID )
- CEACAM6 (CEA cell adhesion molecule 6): company (PMID )
- MAGE-A3: review (PMID 27866420)
- CD47 (CD47 molecule): company (PMID )

Cell type: Cancer stem cell, Undefined, Bladder Cancer
Papers: Cancer stem cell-targeted therapeutics and delivery strategies. Expert opinion on drug delivery 2016 (PMID 27866420)
